chemokine receptor antagonist activity
Homo sapiens, Gene Ontology annotations

Interacts with chemokine receptors to reduce the action of a chemokine.

Identifier: GO:0046817
Parent terms: is a receptor antagonist activity
Aspect: molecular function
Evidence codes: IDA direct assay

Genes annotated directly (1):
- CCL5 (C-C motif chemokine ligand 5): enables, IDA PMID:8631850
